# cell cell adhesion (M133.1)

Organism: Homo sapiens
Source: Blood transcription modules (Li and others, 2014)

Genes (11):
CLDN4, CLDN3, LAMB3, CDH3, LAMC2, CDH1, ITGB4, JUP, LAMA3, ITGB6, CLDN7
